Organism: Candida albicans SC5314
Source: Gene Ontology annotations
Aspect: biological process
Evidence codes: ISS sequence or structural similarity

Genes annotated directly (1):
- SIT1: acts upstream of or within, ISS PMID:19055746

GO term: siderophore transport
The directed movement of siderophores, low molecular weight Fe(III)-chelating substances, into, out of or within a cell, or between cells, by means of some agent such as a transporter or pore.
Identifier: GO:0015891
Synonyms: iron-siderophore transport; siderophore-iron transport
Parent terms: is a iron coordination entity transport
